# cell cortex part

Organism: Homo sapiens
Source: Harmonizome dataset GO Cellular Component Annotations 2015
Set type: cellular component

Any constituent part of the cell cortex, the region of a cell that lies just beneath the plasma membrane and often, but not always, contains a network of actin filaments and associated proteins. (Gene Ontology, GO_0044448)

Genes (102):
ACTN1, ACTB, WASHC1, TCHP, SLC2A1, MYRIP, ACTR2, NLRP5, DMTN, PCLO, GM2A, CORO1A, EXOC8, PKD2, CAPZA2, MYO1F, TRPV4, DLG4, RALB, MAEA, EPB42, GSN, MYH9, HAMP, EPB41,
FABP1, EXOC3, SPTA1, EXOC6B, CAPN2, SPTBN5, BSN, MARK2, GCK, PRKCZ, SHROOM4, PDLIM2, CAPZA3, PLEKHH2, ANLN, TPM4, SELE, DLC1, MPP1, EXOC2, TNFAIP2, ASPH, TRPC4, ANK1, MYO1A,
EXOC6, ACTN2, CLASP1, SHROOM2, ACTN4, SEPTIN12, EEF1A1, GYPC, WASL, KNCN, MAPRE1, EXOC3L2, SPTBN4, EXOC4, SCNN1A, EPB41L2, STIM1, RAB10, EZR, EXOC7, LLGL1, LANCL2, SPTB, CAP1, NOS2,
PPP1R9A, EXOC3L4, SPTAN1, CALD1, GYS2, LASP1, MYO5B, NSMF, MYH2, SEPTIN2, SLC4A1, CTTN, PSTPIP1, EXOC3L1, MYADM, FLNA, MLPH, TMOD1, SPTBN1, PPP1R9B, DSTN, EXOC1, TPM3, SPTBN2, CFL1,
NF2, MED28

Link: http://amigo.geneontology.org/amigo/term/GO:0044448
